Organism: Homo sapiens
Source: Enrichr library GTEx Tissues V8 2023
Set type: genes expressed above or below average in a tissue or tissue sample
Resource: https://gtexportal.org/home/

Up-regulated or higher (100):
- ADGRA1 (adhesion G protein-coupled receptor A1)
- ADGRB1 (adhesion G protein-coupled receptor B1)
- ADGRB2 (adhesion G protein-coupled receptor B2)
- ANKRD24 (ankyrin repeat domain 24)
- ATCAY (ATCAY kinesin light chain interacting caytaxin)
- BHLHA9 (basic helix-loop-helix family member a9)
- BRINP2 (BMP/retinoic acid inducible neural specific 2)
- BRSK1 (BR serine/threonine kinase 1)
- C11orf87 (chromosome 11 open reading frame 87)
- C2CD4C (C2 calcium dependent domain containing 4C)
- CABP1 (calcium binding protein 1)
- CACNG3 (calcium voltage-gated channel auxiliary subunit gamma 3)
- CAMK1G (calcium/calmodulin dependent protein kinase IG)
- CAMK2A (calcium/calmodulin dependent protein kinase II alpha)
- CASKIN1 (CASK interacting protein 1)
- CBLN2 (cerebellin 2 precursor)
- CCK (cholecystokinin)
- CHD5 (chromodomain helicase DNA binding protein 5)
- CHRM1 (cholinergic receptor muscarinic 1)
- CIT (citron rho-interacting serine/threonine kinase)
- CLEC2L (C-type lectin domain family 2 member L)
- COL26A1 (collagen type XXVI alpha 1 chain)
- CUX2 (cut like homeobox 2)
- DAGLA (diacylglycerol lipase alpha)
- DBNDD1 (dysbindin domain containing 1)
- DGKZ (diacylglycerol kinase zeta)
- DOC2A (double C2 domain alpha)
- DPF1 (double PHD fingers 1)
- EIF4E1B (eukaryotic translation initiation factor 4E family member 1B)
- ELFN2 (extracellular leucine rich repeat and fibronectin type III domain containing 2)
- FAM163B (family with sequence similarity 163 member B)
- FAM81A (family with sequence similarity 81 member A)
- FBXO41 (F-box protein 41)
- FXYD7 (FXYD domain containing ion transport regulator 7)
- GABBR2 (gamma-aminobutyric acid type B receptor subunit 2)
- GALNT8 (polypeptide N-acetylgalactosaminyltransferase 8)
- GRIN1 (glutamate ionotropic receptor NMDA type subunit 1)
- GRM2 (glutamate metabotropic receptor 2)
- HAPLN4 (hyaluronan and proteoglycan link protein 4)
- HECW1 (HECT, C2 and WW domain containing E3 ubiquitin protein ligase 1)
- HTR3B (5-hydroxytryptamine receptor 3B)
- ITPKA (inositol-trisphosphate 3-kinase A)
- KCNAB2 (potassium voltage-gated channel subfamily A regulatory beta subunit 2)
- KCNH3 (potassium voltage-gated channel subfamily H member 3)
- KCNIP3 (potassium voltage-gated channel interacting protein 3)
- KCNJ4 (potassium inwardly rectifying channel subfamily J member 4)
- KCNS1 (potassium voltage-gated channel modifier subfamily S member 1)
- KCNS2 (potassium voltage-gated channel modifier subfamily S member 2)
- KCNV1 (potassium voltage-gated channel modifier subfamily V member 1)
- KIAA1549L (KIAA1549 like)
- KIF1A (kinesin family member 1A)
- KIF5A (kinesin family member 5A)
- LCN15 (lipocalin 15)
- LINGO1 (leucine rich repeat and Ig domain containing 1)
- LRFN2 (leucine rich repeat and fibronectin type III domain containing 2)
- LRFN5 (leucine rich repeat and fibronectin type III domain containing 5)
- LRRC4 (leucine rich repeat containing 4)
- LYNX1 (Ly6/neurotoxin 1)
- MAP1A (microtubule associated protein 1A)
- MAST3 (microtubule associated serine/threonine kinase 3)
- MCF2L2 (MCF.2 cell line derived transforming sequence-like 2)
- MCHR2 (melanin concentrating hormone receptor 2)
- MGAT5B (alpha-1,6-mannosylglycoprotein 6-beta-N-acetylglucosaminyltransferase B)
- MPPED1 (metallophosphoesterase domain containing 1)
- NAGPA (N-acetylglucosamine-1-phosphodiester alpha-N-acetylglucosaminidase)
- NCALD (neurocalcin delta)
- NLK (nemo like kinase)
- NPM2 (nucleophosmin/nucleoplasmin 2)
- NRGN (neurogranin)
- OLFM1 (olfactomedin 1)
- OPRD1 (opioid receptor delta 1)
- PACSIN1 (protein kinase C and casein kinase substrate in neurons 1)
- PDXP (pyridoxal phosphatase)
- PHF24 (PHD finger protein 24)
- PI4KA (phosphatidylinositol 4-kinase alpha)
- PNMA3 (PNMA family member 3)
- PNMA6A (PNMA family member 6A)
- PRKAR1B (protein kinase cAMP-dependent type I regulatory subunit beta)
- PTPRT (protein tyrosine phosphatase receptor type T)
- R3HDM1 (R3H domain containing 1)
- RAB3A (RAB3A, member RAS oncogene family)
- RAB6B (RAB6B, member RAS oncogene family)
- RAPGEF4 (Rap guanine nucleotide exchange factor 4)
- RIMS3 (regulating synaptic membrane exocytosis 3)
- RNF208 (ring finger protein 208)
- RPH3A (rabphilin 3A)
- RTP1 (receptor transporter protein 1)
- SHC3 (SHC adaptor protein 3)
- SLC6A17 (solute carrier family 6 member 17)
- SNPH (syntaphilin)
- SNX32 (sorting nexin 32)
- SOHLH1 (spermatogenesis and oogenesis specific basic helix-loop-helix 1)
- SPRN (shadow of prion protein)
- STX1A (syntaxin 1A)
- SULT4A1 (sulfotransferase family 4A member 1)
- SYN1 (synapsin I)
- TBR1 (T-box brain transcription factor 1)
- TESPA1 (thymocyte expressed, positive selection associated 1)
- UNC5A (unc-5 netrin receptor A)
- VSTM2L (V-set and transmembrane domain containing 2 like)

Set: Brain - Cortex Male 50-59
